Set: posterior lateral line nerve development
Species: Danio rerio
Database: FishEnrichr library Phenotype GeneRIF Predicted zscore
Set type: genes predicted for the term from their co-expression with genes already linked to it

Genes (74):
- akt2 (AKT serine/threonine kinase 2)
- bhlhe22 (basic helix-loop-helix family, member e22)
- cacna1aa (calcium voltage-gated channel subunit alpha1 Aa)
- cacna1ab (calcium voltage-gated channel subunit alpha1 Ab)
- cdc14aa (cell division cycle 14Aa)
- cdh2 (cadherin 2, type 1, N-cadherin (neuronal))
- cep290 (centrosomal protein 290)
- cntn1b (contactin 1b)
- crb1 (crumbs cell polarity complex component 1)
- ctsk (cathepsin K)
- ddc (dopa decarboxylase)
- dusp6 (dual specificity phosphatase 6)
- elovl4b (ELOVL fatty acid elongase 4b)
- eno2 (enolase 2)
- epas1b (endothelial PAS domain protein 1b)
- erbb2 (erb-b2 receptor tyrosine kinase 2)
- foxo3b (forkhead box O3b)
- foxo4 (forkhead box O4)
- fus (FUS DNA/RNA binding protein)
- fzd2 (frizzled class receptor 2)
- gas6 (growth arrest specific 6)
- gatd3l (glutamine amidotransferase class 1 domain containing 3, like)
- grifin (galectin-related inter-fiber protein)
- guca1ab.1 (guanylate cyclase activator 1Ab.1)
- hs3st3l (heparan sulfate (glucosamine) 3-O-sulfotransferase 3-like)
- inaa (internexin neuronal intermediate filament protein, alpha a)
- irx4a (iroquois homeobox 4a)
- jam3b (junctional adhesion molecule 3b)
- kitlga (kit ligand a)
- LOC101883726
- lrp2a (low density lipoprotein receptor-related protein 2a)
- macf1a (microtubule actin crosslinking factor 1a)
- mlc1 (modulator of VRAC current 1)
- myh10 (myosin, heavy chain 10, non-muscle)
- myo18aa (myosin XVIIIAa)
- myo1cb (myosin Ic, paralog b)
- ndrg1b (N-myc downstream regulated 1b)
- ndrg4 (NDRG family member 4)
- nme2a (NME/NM23 nucleoside diphosphate kinase 2a)
- opn1lw1 (opsin 1 (cone pigments), long-wave-sensitive, 1)
- opn1lw2 (opsin 1 (cone pigments), long-wave-sensitive, 2)
- opn1sw2 (opsin 1 (cone pigments), short-wave-sensitive 2)
- opn4.1 (opsin 4.1)
- otx2b (orthodenticle homeobox 2b)
- pappa2 (pappalysin 2)
- pax6a (paired box 6a)
- pax6b (paired box 6b)
- pdgfrb (platelet-derived growth factor receptor, beta polypeptide)
- pgk1 (phosphoglycerate kinase 1)
- piezo1 (piezo type mechanosensitive ion channel component 1 (Er blood group))
- pkd2 (polycystic kidney disease 2)
- qkia (QKI, KH domain containing, RNA binding a)
- rab11a (RAB11a, member RAS oncogene family)
- rbp3 (retinol binding protein 3)
- ren (renin)
- rho (rhodopsin)
- rhol (rhodopsin, like)
- rtn4a (reticulon 4a)
- runx1 (RUNX family transcription factor 1)
- six3b (SIX homeobox 3b)
- six7 (SIX homeobox 7)
- slc12a3 (solute carrier family 12 member 3)
- slc17a7a (solute carrier family 17 member 7a)
- slc26a6l1 (solute carrier family 26 member 6, like 1)
- slc4a2a (solute carrier family 4 member 2a)
- smad1 (SMAD family member 1)
- tbx2b (T-box transcription factor 2b)
- thrb (thyroid hormone receptor beta)
- unc119a1 (unc-119 lipid binding chaperone a1)
- vdac2 (voltage-dependent anion channel 2)
- vsx1 (visual system homeobox 1 homolog, chx10-like)
- wls (Wnt ligand secretion mediator)
- zbtb4 (zinc finger and BTB domain containing 4)
- zeb1b (zinc finger E-box binding homeobox 1b)
